# female gamete generation

Organism: Xenopus laevis
Source: Gene Ontology annotations
Aspect: biological process
Evidence codes: IEA electronic annotation

Generation of the female gamete; specialised haploid cells produced by meiosis and along with a male gamete takes part in sexual reproduction.

Genes annotated directly (3):
- dmc1.L (DNA meiotic recombinase 1 L homeolog): acts upstream of or within, IEA
- dcaf13.L (DDB1 and CUL4 associated factor 13 L homeolog): acts upstream of or within, IEA
- dcaf13.S (DDB1 and CUL4 associated factor 13 S homeolog): acts upstream of or within, IEA

Further genes annotated to more specific terms (17):
stk10.S grb2.S spdyc.S pld6.S zar1l.S igf1r.S plk1.S pgat.L ndc80.L spdyc.L zar1.S ndc80.S hormad1.S zar1l2.S tdrd5.L grb2.L zar1l.L

Identifier: GO:0007292
Parent terms: is a gamete generation
Child terms with annotated genes: female meiotic nuclear division (4); oogenesis (14)
